aminophospholipid flippase activity
Bos taurus, Gene Ontology annotations

Enables the transfer of aminophospholipids from the exoplasmic to the cytosolic leaflet of a membrane, using energy from the hydrolysis of ATP. Aminophospholipids contain phosphoric acid as a mono- or diester and an amino (NH2) group.

Identifier: GO:0015247
Parent terms: is a flippase activity
Child terms with annotated genes: phosphatidylserine flippase activity (3)
Aspect: molecular function
Evidence codes: IEA electronic annotation

Genes annotated directly (2):
- ATP8B1 (ATPase phospholipid transporting 8B1): enables, IEA
- CDC50B (cell division cycle 50 P4-ATPase accessory subunit B): enables, IEA

Further genes annotated to more specific terms (3):
- ATP11A (ATPase phospholipid transporting 11A)
- ATP8A1 (ATPase phospholipid transporting 8A1)
- ATP8A2 (ATPase, aminophospholipid transporter, class I, type 8A, member 2)
